Organism: Macaca mulatta
Source: Gene Ontology annotations
Aspect: biological process
Evidence codes: IBA biological aspect of ancestor; IEA electronic annotation

Genes annotated directly (2):
- SHANK1 (SH3 and multiple ankyrin repeat domains 1): involved in, IEA
- CFAP69 (cilia and flagella associated protein 69): involved in, IBA; IEA

Further genes annotated to more specific terms (1):
- ADCY3 (adenylate cyclase 3)

GO term: olfactory behavior
The behavior of an organism in response to an odor.
Identifier: GO:0042048
Synonyms: behavioral response to scent; behavioral response to smell; behavioural response to odour; behavioural response to scent; behavioural response to smell; olfactory behaviour
Parent terms: is a chemosensory behavior
Child terms with annotated genes: olfactory learning (1)
